CNTNAP5
Homo sapiens, miEAA, NPInter mature

microRNAs (24):
hsa-miR-103a-2-5p hsa-miR-107 hsa-miR-1179 hsa-miR-1287-5p hsa-miR-16-1-3p hsa-miR-1915-3p hsa-miR-2054 hsa-miR-221-3p hsa-miR-223-3p hsa-miR-3165 hsa-miR-34a-3p hsa-miR-34c-3p hsa-miR-374a-3p hsa-miR-374b-3p hsa-miR-410-3p hsa-miR-4264 hsa-miR-449a hsa-miR-449b-3p hsa-miR-466 hsa-miR-567 hsa-miR-621 hsa-miR-635 hsa-miR-656-3p hsa-miR-762
